Gene set: PMC6373176-204 2018 2354 MOESM2 ESM.xlsx-DE siNRF2 GREEN DOWN RED UP-Gene Name
Species: Homo sapiens
Database: Enrichr library Rummagene signatures
Study: PMC6373176
Set type: gene sets mined from supplementary tables of open-access papers
Resource: https://rummagene.com/

Labelled up (1606):
ENDOV, IDH3B, SOD1, SRR, ABCC8, UGDH, E2F8, ALDH3A2, TNFSF10, WAPL, CDK11A, BCKDHB, TPPP, LRATD2, TTC39C, SCLT1, TSPAN13, TUBA3D, GRAMD1B, EPS15L1, OR4F16, TLE4, PPCS, TAT, HDAC4,
UCHL1, IL18BP, MROH2A, MINK1, AFP, CCSAP, DNAH7, OR2Y1, VAMP4, IKBIP, MID2, SMYD4, FEM1A, DRGX, RAB27B, OPTN, CDC20, RPAP2, CYP39A1, CLDN7, UROC1, DTX2, CREB5, QRICH1, MAP1LC3A,
ALDH1A1, TMEM87A, LHX6, RPL32, L3HYPDH, POLR2B, CASZ1, FTH1P19, THEM6, NKX3-1, TCIM, SRPK2, GTF2IRD2B, HMGB2, RESF1, PTTG1, VWA3A, VPS37C, PTPRM, BTN2A3P, PITPNC1, SMAD5, TNFRSF25, NEDD4L, CAPRIN2,
TMEM217B, GPI, KSR2, MPP3, MMP14, CXXC5, NEDD9, DOK4, ABCB6, ZNF429, TNFSF18, PHAF1, ABCC2, EID3, KRT36, ATP6V1E2, HYCC2, PWWP2A, TNRC6B, C1RL, PBX1, ADAM33, DRD3, EDEM3, TXNRD1,
HCFC2, ANO1, SDCBP2, ITGAV, CDKN1B, PLEKHA1, SUMO2, CYP21A2, SIRPB1, FTL, PRG4, LRRFIP2, ANKDD1A, YIPF6, CFAP61, SLC20A1, ELMO1, ZNF880, PDLIM5, TIGAR, SLC30A7, SLC22A8, AP2A2, MOGS, NDE1,
ATXN3, SNX25, BRWD1, MAP2, ARHGEF19, FBXO7, ADH4, PDGFB, CLDN16, CHURC1-FNTB, COG7, RAB26, KYAT1, FXR1, IL27RA, FXYD1, DDC, PRSS12, IL23R, KDM4D, CAVIN1, PIKFYVE, HILPDA, FMR1NB, ZC3H12D,
RABL2B, LPCAT1, ANO10, KDM4E, PAIP2B, MEIS2, TMEM50B, SKIDA1, MOCS1, USP16, CACNA1C, PIR, DNAJB5, YIPF3, CDKN1C, USP4, ZMYND8, HHAT, NOP56, STYX, P2RX7, ZNF791, YWHAE, ADAM15, PRODH,
FAM234B, CASP2, PHF21A, SLC2A6, F2RL2, QTMAN, BCL2A1, MIDEAS, EGLN1, PYGM, ANTXRL, MST1R, POLE4, HLA-DQB1, PTPRN, ACTL6A, XRCC4, IQCK, RIMKLA, SGCB, SH3D19, LTBP1, ERI3, POMGNT2, KCTD10,
ATXN10, CENPE, GLDN, UTP11, HIPK3, TPBG, FAM78B, NOA1, JAG1, RAB8B, ADH1C, CDH6, NPTX2, COL11A2, DLAT, MTMR10, DAAM2, SMIM23, CNPY1, GOSR1, FUBP1, CCNK, DIXDC1, SCCPDH, FCGR2B,
EXOC3L4, ARL4D, SLC39A8, C1GALT1C1, ARHGAP42, HEATR5A, NFIB, MYO15B, PCDHB14, GUCA2B, HSD17B11, DNAH17, KLHL14, VSIG10, COBL, SLC46A2, CDC14C, KDM4F, P4HA2, PPP1CC, HNRNPA0, TMEM191C, CMTM3, SIGLEC10, THBS4,
NIPBL, SLC48A1, SYNM, CHM, GPX2, ZDHHC7, SMIM11, STXBP3, GBP2, TUBGCP3, SCGN, RABL2A, SESN1, SULT1A2, NUF2, VPS54, USP32, GNPDA2, TRNAU1AP, ANKS4B, AKR1C1, DICER1, CORO2A, RB1CC1, PTPMT1,
PIWIL4, WDR44, H2AC8, BMPR1A, LIPA, CLIP4, PICALM, NIPAL2, OSGIN1, OR5B2, IFNLR1, LRRC31, SETD7, MYH10, IL24, DPP4, SLC39A3, PANX2, ZMYND12, ZNF561, CDC27, MAFG, IL17D, UROD, CA2,
SLC5A11, PRMT6, PPARA, ADAMTSL3, SQSTM1, PAH, ABHD4, LGALS4, MED6, SIRT1, PPP2R5A, CCDC14, ZNF735, CNOT2, FCHO2, TJP2, RABGEF1, TM9SF2, ERICH2, MAL2, CXCL3, PANX1, NABP1, TIMM8A, TBC1D23,
NVL, FXYD3, SLC25A19, SORCS3, SNU13, CYP3A5, ALDH3B1, LONP1, CYP2D6, PDLIM7, AGL, MAP2K7, NAB1, PSG1, TPCN1, CXCL5, BSPRY, CXCL1, GSR, LMBR1, MICB, TPRN, INTS14, ZNF722, PLPP1,
ADM, RHOQ, ADH1A, DOCK9, UBE2Q2, WTAP, GNG4, SOS2, IFT54, NQO1, MBNL2, RCAN1, DND1, RIPOR1, MAPRE3, NIN, TSSK1B, RASSF4, STK38L, ATP6V1G1, MICA, MUSK, MEF2A, PHF11, SPAG9,
ARMCX4, MINPP1, RHEBL1, TMED10, PRKAA1, NEK7, SLC43A1, VIM, USP3, CCDC117, IMPA1, TBC1D5, FCGR2C, CCNB2, RUFY1, AFDN, TTLL9, VWA1, PTPRD, DOC2B, PET117, COPG2, KPNA6, MFN1, FMO1,
ZFAT, SULT1A1, P4HA1, GADD45G, BCL9L, IFT74, NCBP2, SOCS3, WASF1, SULT2A1, HMMR, SLC35A3, PAM16, NHEJ1, HIF1A, TIPRL, CCDC89, AHR, BTN2A1, ENAH, AKIRIN1, ADHFE1, GABRB1, ECE1, ATP2A2,
BHLHE40, IER2, APOC2, WEE1, BLOC1S6, TMED5, STRN, FAS, LBR, NNT, SLC22A3, SFXN5, IRAK1, NEDD1, TSTD2, CPLX2, DUS1L, NRG1, EXO1, TAB3, MATK, CTSO, ANXA5, CTNNB1, CDC42EP2,
ATP1B1, TRIOBP, ZNF770, RETREG1, CLIC4, CYP2C18, HGH1, CCL2, TOMM40, IL20RB, SIGLEC5, SRSF10, STC2, TMSB15A, RBM14-RBM4, APOL1, TDRD6, PLA2G12A, SPAG5, ABLIM2, APOL2, ALDH3A1, CC2D1A, LTN1, TRAF1,
CES1P1, GDNF, GORAB, BSDC1, PTPRK, SEL1L3, OGG1, DYNLT1, IER3, PDZK1IP1, UGT3A2, AHNAK, IQCJ-SCHIP1, MAN2A1, ARHGAP23, TPM4, LCMT2, PCMTD1, VCF1, BMAL2, GFPT1, LRFN3, SYTL1, UBQLN1, SPOPL,
BOD1L2, MAP4, ZDHHC14, ASS1, PLK1, SMOX, ITGA7, GSTA3, PHF14, FKBP14, AMH, AKR1C3, PDP1, SLCO4C1, SNRPF, NBL1, ARL13B, VNN1, MARVELD3, GARIN5A, KDF1, PSMA4, E2F3, PHF20L1, ZNF506,
CDH2, CELSR1, YIPF2, ZBTB1, BTLA, MYH9, PPP1R13L, RND1, MLLT11, ARPC5, SPTBN1, SLC31A2, MBOAT1, G6PD, PON2, USP31, ARHGAP21, SUDS3, GAREM1, EMC3, RASA3, IGF2R, MECP2, S1PR1, SPTBN2,
WDR77, ME1, ZNF697, EPRS1, GIN1, RBM7, APPL2, TXNDC12, ASPDH, ANKLE2, KIN, EGFR, TMBIM4, PNRC2, MAPK8, GBP3, EVC, GALT, ITPKC, PPCDC, NSF, SPATS2L, NCDN, BEX2, BBC3,
IP6K2, THOC3, OSCP1, ADGRG5, ACVR1, TM7SF3, LARP1, GATA6, EHBP1L1, TNC, ACAP2, CYP2D7, VPS26C, PIBF1, ROM1, INSIG2, CHI3L1, REEP3, RPS26, CLIP2, CCR5, QDPR, KCTD21, HMOX1, APOBEC3D,
AOC3, RNMT, TPD52L1, OR4F21, CITED4, MYO6, PDE6D, ZDHHC18, MAPT, CHURC1, B4GALT3, ABCB1, FAF2, GBP1, RHOA, GTF2IRD2, TSSK1A, AHSG, BLOC1S5, CWC25, SLC16A13, UBE2S, ZNF562, CEP57, AP1S3,
UBE2L5, DUSP10, PIGK, ABHD1, TRAF4, SCPEP1, NRIP1, TIGD2, ADAM10, GATAD1, DMXL1, HACD2, MTMR11, CES1, HECTD2, POGLUT2, POLQ, LPIN2, ASIC4, GGCT, TMTC1, AKR1C2, ERO1A, ANKRD12, TMSB10,
MAP4K5, SFXN3, DLL1, TKT, TUBB4A, CDC50B, ARL6IP5, HMGN1, FBH1, PAQR9, SMARCB1, LIM2, LIMCH1, CCND1, CYLD, SOAT2, CNN2, RGS16, SOX9, CCDC158, SGK3, CLEC2D, STK24, OXR1, NPM1,
KLF11, OR4F29, PHB1, MIA3, EPHA7, SLC31A1, ANKRD52, TMOD1, NMRAL1, TOX4, ING3, SLC38A2, UCK1, DNAJA3, PCBD1, EXOC1, FCN2, SPP1, RDH16, SWI5, MACF1, NBEAL1, GNMT, DSG2, SLC44A1,
HYI, UBR5, TBX15, PPT2, OTOS, LRRC57, WDCP, NAP1L5, TCF7, CAMSAP3, USP6, XIAP, SNX10, IMPA2, MPP1, ZNF438, PSEN1, ARPC1A, GALNT1, HBS1L, ASPM, CCNT1, APOBEC3B, PSMA3, KIF5C,
FLRT3, NCF1, CYTIP, RAB11B, PTTG3P, NFE2L3, SLC29A2, LRRC56, ICAM1, NCOA7, ACVR2A, SULT1A4, COQ5, BLZF1, UPK1A, RRAD, NID2, MYRF, HSD17B6, ACHE, FBXO17, ERI2, FAM117A, CPSF4, CTSS,
ZCCHC24, PHTF2, FNTA, TMEM191B, PRTN3, RRAS, NUDT12, GPX6, BIRC3, ENKUR, SLC4A7, AKR1B1, NF1, TGM7, ZP3, PTP4A2, N4BP2L1, LZTS3, PPIL3, SENP7, LZTS1, IFNAR2, FDX2, BAZ1A, PPP1R15A,
DNAH11, TCIRG1, MUC19, ZWINT, UEVLD, BUB1B, ISM1, SGCE, GYS2, SAMD12, PDCD6IP, HLA-DQB2, ZNF112, CD151, AGAP3, SMIM12, SRY, CAB39L, DPY19L1, HAO1, TRANK1, ABHD17A, CCDC71L, KLHL24, SPNS1,
CPED1, ACY3, ZNF486, KBTBD11, DRAM1, C8orf44-SGK3, PTGR3, SBNO1, FOXO3, FTMT, ABTB3, AMER1, DOP1B, MMP7, ADGRG2, LARGE1, PSMG3, MTR, LGALS1, RNF125, PLA2G10, SLC6A9, STX1A, PSG3, NTN1,
AMOT, ELK1, APOBEC3F, ODF4, MICALL2, SERP2, FOXO6, SLC25A10, TRADD, S100A6, LEPR, AKR1B15, RABGAP1L, FGFR1, ZNF385C, AP1AR, DGKG, FBXO28, TRIM23, SLC24A2, BEX3, PPP2R3C, VSNL1, TSPO2, SH3BGRL2,
FAM107B, SERINC1, ITGA2, GPR155, HSDL2, HTATIP2, SGMS2, POMP, BAIAP2, RFC3, EXOC7, PMEL, SLC17A3, FCN1, RIPPLY1, RNF144A, ZNF217, MAST4, CYB561, TTC39B, SMC6, POR, ATN1, RDH11, ITSN2,
TEP1, RAB44, NRG4, COQ8A, PIEZO1, DYNC1LI2, IDUA, GCNT3, AHCTF1, NT5C3B, AKR1C4, THOP1, SEMA5B, RAB37, LRRC8B, KLC3, CDC25C, IQSEC1, SLC40A1, APOBEC3H, SIMC1, CD81, SAT2, CYB5R4, ATP13A2,
MICOS10-NBL1, LEMD3, CCDC88B, WWP1, NAA16, USP39, PLCE1, EME2, GREB1, S100A3, ZG16, ARHGAP17, PDXP, TXN, TRIM15, PALMD, ASAP1, APBB2, BMERB1, NCEH1, HTRA1, GINS3, RAB12, CDKN2B, OSER1,
FLT4, HMX1, LUZP1, SULF1, CYP3A43, CDKL2, MAX, DAXX, EXOC6B, JPH2, PHF21B, FBXO48, SORCS2, GSTA2, MATN2, CCNA2, LYSMD4, CFLAR, TGFB2, SATB2, PSMB9, TTC29, CYP2R1, CDC14B, KCNMA1,
POLR2F, DKK3, SPSB1, INHBB, CFAP221, SPAG11A, MIER1, DSEL, TOMM5, ZBTB4, ANKRD29, CHST8, PARL, TUBA3C, YWHAZ, CUL3, APAF1, WBP2NL, TMEM217, PLEKHA4, MYO1B, TAF5L, ZNF484, AK9, CLCN5,
ZEB1, KCTD1, CNTNAP3B, PIM3, APLF, ZNF148, TUBD1, CEACAM5, SIAH1, ARFGAP3, SLC25A42, TOP2A, TTC39A, MIEF2, TYW3, RPL17, NCKIPSD, RFX2, PPP3CB, TMTC2, PDSS2, ACE, TNFAIP3, STX12, LYRM4,
TMEM123, CDCA7L, PGD, TSPAN14, PSG9, BROX, RNF103, NLN, MID1, CASP7, MINDY2, METTL15, CCNB1IP1, TPD52, ITGB1, TP53BP2, CDKN2A, RAB27A, ENO3, SYNE2, CEACAM1, PDK4, SLC66A3, ADA, MSN,
ELOVL5, TRIM28, AMACR, POLR3H, VEZT, MELTF, FAM89B, SFN, PCDH1, CUTC, RBMS1, ITGAE, CYP21A1P, FKBP9, SULT1A3, RELL1, M1AP, PAM, BMI1, RAB40C, CLDN1, HCFC1R1, MKI67, GDF6, GJD3,
RRM2B, COL23A1, CXCL2, PIH1D2, GPR88, PRSS53, SIGLEC14, ABHD2, RSF1, HELZ2, SHPRH, SH3RF2, TAPBP, FCHSD2, RBM14, P2RX4, GLYR1, RBM44, SPATA21, ZNF679, MCUB, MBP, TAF7, CSNK1G1, ATP9A,
S1PR2, MAP3K1, SKA3, RAB38, CLDN3, CCNJ, TMEM37, HSD11B2, FXN, ADRB1, LRRC36, ZFP36L1, CEACAM6, IFT172, APOBR, ARMCX6, SLC41A2, SRGAP2, NCF1C, CYP20A1, GFY, ENAM, VTA1, CXADR, COPA,
B3GALNT1, GALNT18, FAM216B, ZNF878, BOD1, BIRC8, CDC50A, CLDN12, RFPL4AL1, H2AZ2, GLS2, HS6ST1, STOML1, DEPDC7, RPS26P11, TRIM67, PYROXD1, MTSS2, UGT1A6, DHTKD1, CMTM7, PAWR, SLC12A8, MRPL17, PDPK2P,
ABTB2, ACTN1, KCNJ14, VPS13D, UGT1A9, SCN4A, WSB2, ARRB1, FNDC3B, AIFM2, IKBKG, PVR, KAT2A, HSD17B14, BCAT2, TMEM135, FAM91A1, MED20, GPRC5C, AGBL4, SPC24, LDLR, RNF167, SCHIP1, YY1,
AK2, PRPS1L1, LCN2, TM7SF2, ING5, KIF1B, AMT, PTGFR, CASD1, PER2, GRK5, DDAH1, PDZD8, PSG6, SH3PXD2A, ADSS2, BHMT2, STIMATE, ELMOD2, MAT1A, ROCK2, RFLNB, SARNP, HMGN5, MARF1,
MDFIC, RPUSD1, CKS1B, DENND11, PSG7, SMCO2, MGST1, MAPK13, NRBF2, POLR1F, CNBP, HABP2, SYNRG, CENPN, UGGT2, PSMB10, TNKS2, RANBP10, NCF1B, SLCO1B1, PCDHGB4, TMEM161B, SLCO1B3, MET, ORMDL3,
CYREN, EXOSC5, PIEZO2, NEFH, PDP2, NDUFAF4, ILRUN, GLYATL3, TGFB1I1, SLC25A30, CANX, MEAK7, ARID4A, STK32C, FILIP1L, METTL16, OR4F3, TMEM97, PRRG1, RANBP2, ARID1B, CCNB1, CILK1, MALRD1, WFDC2,
ITPRIP, RGS4, GTF3C3, SLC25A45, ARMH1, TNFAIP8, MGST3, SLC35G1, DNAJC6, GRIA3, EHD3, EBF3, CRAMP1, GPRC5B, FTHL17, TNFSF11, CORIN, PIGR, SLC39A5, CXCL6, ZNRF1, SDHAF3, TGFBR3L, ITGB3, GLRX5,
KHDRBS3, RSPH1, FBXL7, KCND3, ELOA, KMT5B, TNS2, RFPL4A, TRIQK, SMLR1, CNTNAP3C, CBR1, FOXK2, FBL, RAB32, VCPIP1, MXRA8, DYNC1I2, GLB1L, MSANTD4, PTPRF, DCPH1, ADK, MEST, GREM2,
SLC28A1, PTGR1, LDLRAD4, PSG4, AKR1B10, SLC25A25, PLCB1, TBC1D8B, CRYBB2, CD55, TNFRSF21, ABCD1, PJA2, AGA, PLA2G4C, B3GLCT, PWWP3B, SMAD6, RECQL, TGOLN2, CARS2, GOLGA4, HDGFL1, LAMP2, HEATR5B,
MYBBP1A, FARSA, RBM47, PCNX4, GSTA5, GSTA1, TMEM186, HGD, GLG1, DNAI3, BIRC2, CENPC, DEDD, ASB6, PQBP1, CENPF, RPS23, TNFRSF10C, OR51M1, IL6ST, SH2D1A, RDM1, TNFRSF10A, SCAI, BAMBI,
CNTNAP3, ALDH1L1, DCUN1D1, FTH1, PLCL2, TMEM54, NCALD, SARDH, AQP11, PPARG, UGT3A1, DDX52, KIF20A, NPRL3, AARS2, BMP2, ENDOD1, FAM216A, TMOD3, RGS9BP, TMEM38B, LACTB, F7, PUDP, ESR1,
MXI1, NT5C3A, SPPL2A, POLR3E, TTC17, ACADSB, GPR158, RNF41, TMEM150C, C1GALT1, MCAM, PBK, PKN2, RCL1, GFI1B, CDIP1, PHLPP1, ITPKA, METTL15P1, TBC1D8, MGLL, CMKLR2, CHPT1, AADAC, PPM1B,
CEACAM7, TRIM10, FASN, CUL4B, CDCA3, ZMYM3, SKOR2, LAMA3, GCC2, CD302, ARHGAP6, DLGAP4, SRXN1, ITGB6, TTC7B, BNIP3L, FARP1, PYCR1, SLC38A1, FERMT1, CES5A, SLC28A2, RTN4, CLCN4, SAMD5,
GASK1B, IRAK2, FGF2, UBL7, IL18R1, SMYD5, CCDC91, VPS4B, ST3GAL5, PIP4P2, ZNF106, TMEM182, ADAM32, ZNF266, REPS2, CDV3, NCBP2L, USP54, IL13RA1, CENPM, TPRG1L, SUSD6, MED21, SIGLEC11, BTN2A2,
TNFRSF10B, EDN1, TBXAS1, SNX9, PNKD, ATP2A1, GEN1, EXOC6, GPX3, BZW1, PPP1R12B, SIGLEC16, SFT2D3, ARHGAP40, FAM162A, NCKAP1, UTRN, GNL3L, UGT1A8, EPHX1, IL16, SGK2, PDPK1, TPX2, CTBP2,
SORBS2, CERS6, SPA17, VGLL4, FNTB, FN1, CLK2, SNAP25, ENHO, CES4A, WBP1L, SPECC1L, CCDC43, BTG1, RALGAPA1, UBE2L3, MRGPRF, BANF1, ZNF503, LSR, PDCD7, PHLDB2, AUTS2, RPS17, NR5A2,
MAP3K8, RFPL1, B9D2, ILK, MPPE1, FAM161B, KLF3, SELENOO, SYAP1, S100A13, MAN1A1, GRB10, COMMD3-BMI1, ANO8, MORC3, CAPN2, UGT1A7, UBE2W, TAB2, ARHGEF26, TSEN54, FAT1, PIK3CA, DNAJA1, RFPL2,
BIRC5, MID1IP1, KAZALD1, TDG, DZANK1, OTOP2, RANBP1, EIF3D, VMP1, SEL1L, KYNU, CDK14, BBIP1, TNFAIP2, MAMLD1, MTMR2, ANKRD13A, PHF10, PCCB, KRT10, SIRPG, CTH, ATF7IP, TMEM87B, GRID1,
XKR4, SLCO1B7, SERPINA3, TNR, ATP6V1F, KIF2C, DMGDH, BEX1, IREB2, PSG8, PDIA6, CEP192, TMEM170B, B4GALT4, TLR3, TCEANC, RFPL3, APOBEC3G, RAG2, TMEM35B, GBE1, MYNN, MSR1, SLC5A6, FCGR2A,
SLC35F2, FAM151A, POLR2H, ARHGAP32, H2AC4, DUSP8, CDC45, RRAS2, DLG1, LARP6, CBR3, DRC10, PRDX1, CCDC125, RAB24, YPEL2, SHROOM3, RAB11FIP1, UGT1A10, DGKH, ORAI2, HAUS8, QKI, SPAG11B, SH3KBP1,
TEX29, ZNF268, TIA1, ATG14, FHIP1A, RAD51D, TNFRSF10D, CDK11B, ADH1B, FAM169A, SLC19A1, LDHB, PLEK2, TLCD5, PTTG2, MPC1, ATP6V0E2, ATP5PB, ZDHHC20, GRN, PPP1R3B, MAP3K20, DENND4C, MTCL1, ALG3,
SOWAHC, SUFU, FUBP3, BCOR, GARIN2, TGFBI
